Organism: Mus musculus
Source: Gene Ontology annotations
Aspect: biological process
Evidence codes: IBA biological aspect of ancestor; IDA direct assay; IEA electronic annotation; IEP expression pattern; IGI genetic interaction; IMP mutant phenotype; ISO sequence orthology; ISS sequence or structural similarity

Genes annotated directly (13):
- Mxra7 (matrix-remodelling associated 7): involved in, IMP PMID:37546710; ISO
- Sp3 (trans-acting transcription factor 3): acts upstream of or within, IGI with Sp1 (results in acquisition of features of megakaryocyte progenitor cell) PMID:17584888
- Gata1 (GATA binding protein 1): acts upstream of or within, IGI with Zfpm1 PMID:9230307; IMP (results in acquisition of features of megakaryocyte) PMID:9233806; IDA PMID:9427697 | involved in, IEA; ISO
- Mpig6b: involved in, ISS; IEA; ISO
- Blvrb (biliverdin reductase B): acts upstream of or within, IMP PMID:33359909 | involved in, ISS; IEA; ISO
- Maf (MAF bZIP transcription factor): involved in, IEA; ISO
- Zfpm1 (zinc finger protein, multitype 1): acts upstream of or within, IGI with Gata1 PMID:9230307; IMP PMID:9553047 | involved in, IBA
- Cdkn2b (cyclin dependent kinase inhibitor 2B): involved in, IEA
- Thpo (thrombopoietin): involved in, ISS; IEA; ISO
- Uba5 (ubiquitin-like modifier activating enzyme 5): involved in, IMP PMID:21304510
- Tal1 (T cell acute lymphocytic leukemia 1): acts upstream of or within, IMP (occurs in spleen) PMID:12552125 | involved in, IEA
- Tesc (tescalcin): involved in, IEP PMID:17717601
- Sp1 (trans-acting transcription factor 1): acts upstream of or within, IGI with Sp3 (results in acquisition of features of megakaryocyte progenitor cell) PMID:17584888

Further genes annotated to more specific terms (21):
Ptpn11, Gp5, Meis1, Flna, Sh2b3, Gp9, Ep300, Abi1, Pip4k2a, Gp1ba, Rabgap1l, Fli1, Ptpn6, Wasf2, Vps33b, Gp1bb, Med1, Kit, Nbeal2, Zfp385a, Srf

GO term: megakaryocyte differentiation
The process in which a myeloid precursor cell acquires specializes features of a megakaryocyte.
Identifier: GO:0030219
Synonyms: megakaryocyte cell differentiation
Parent terms: is a myeloid cell differentiation
Child terms with annotated genes: megakaryocyte development (25)
